# ZNF112 (zinc finger protein 112)

Organism: Homo sapiens
Source: TFLink, small- and large-scale evidence

Targets (4):
- ANGEL1 (angel homolog 1)
- FTO (FTO alpha-ketoglutarate dependent dioxygenase)
- NEK7 (NIMA related kinase 7)
- SHFL (shiftless antiviral inhibitor of ribosomal frameshifting)
